Organism: Homo sapiens
Source: Harmonizome
Gene-disease associations sourced from curated repositories, GWAS catalogues, animal models and the scientific literature

ALB, CTRC, PRSS1 (Cyst Of Biliary Tract)
RASSF1 (Carcinoma In Situ Of Lung)
ATN1, SLC5A5, SLC5A8, TPO (Wolff-Chaikoff Phenomenon)
CCL18, CUL9, GSS (Gonococcal Urethritis)
SLC17A5 (Sialic Storage Disease)
CAPN3, VCP (Pelvic Girdle Amyotrophy; Atrophy of the muscles of the pelvic girdle (also known as hip girdle), i.e., the gluteal muscles, the lateral rotators, the adductors, the psoas major and the iliacus muscle. (Human Phenotype Ontology, HP_0008946))
FLNB, MAP3K7, PTH1R, SMCHD1, TCF4 (Failure Of Eruption Of Permanent Teeth; Lack of tooth eruption of the secondary dentition. (Human Phenotype Ontology, HP_0006352))
LIAS (Hyperglycinemia, Lactic Acidosis, And Seizures)
CDH11 (Upper Limb Peromelia)
FUCA1 (Anterior Beaking Of Thoracic Vertebrae; Anterior tongue-like protrusions of thoracic vertebral bodies. (Human Phenotype Ontology, HP_0004630))
FOXP2 (7Q31 Microdeletion Syndrome)
HBA2 (Alpha-Thalassemia-2, Nondeletional)
PRG4, PSTPIP1, STAMBP, TPR, UROD (Camptodactyly-Arthropathy-Coxa Vara-Pericarditis Syndrome)
CYP11B2 (Aldosterone Synthase Deficiency)
TP53 (Multifocal Osteosarcoma)
ABCC11, KLK3, NPEPPS, PLAG1, PROS1, PSAT1 (Ear Wax, Wet/Dry)
PARM1 (Autonomic Hyperreflexia Of Bladder)
FLT4, MYC (Radiation-Related Angiosarcoma)
HIF1A, SELENOW (Myeloma, Endothelial)
ATF1, EWSR1, GDNF, PLAU (Clear Cell Odontogenic Carcinoma)
GHRH (Somatotroph Hyperplasia)
EPO (Uremic Anemia)
IL6, SMUG1, SSB (Peripheral Lymphadenopathy)
CRP, TAPBP, VEGFA (Acute Cholecystitis Without Calculus)
CPAP (Obstructive Apnea)
ESR1 (Eccrine Ductal Carcinoma)
CALCA (Lingual Thyroid)
CCDC22, WASHC5 (Abnormality Of The Fontanelles Or Cranial Sutures; Any abnormality of the fontanelles (the regions covered by a thick membrane that normally ossify in the first two years of life) or the cranial sutures (the fibrous joints in which the articulating bones or cartilages of the skull are connected by sutural ligaments ). (Human Phenotype Ontology, HP_0000235))
CXCL8 (Vaginosis)
CRP (Mesenteric Lymphadenitis)

Collection: DisGeNET Gene-Disease Associations
